Organism: Homo sapiens
Source: DisGeNET, all sources
Class: Disease or Syndrome

Score 0.1 to 0.3 (19):
- CDC42 (cell division cycle 42)
- CHN1 (chimerin 1)
- COL3A1 (collagen type III alpha 1 chain)
- ENG (endoglin)
- MEN1 (menin 1)
- NF2 (NF2, moesin-ezrin-radixin like (MERLIN) tumor suppressor)
- PDGFB (platelet derived growth factor subunit B)
- PLEC (plectin)
- SMARCB1 (SWI/SNF related BAF chromatin remodeling complex subunit B1)
- TGFBR3 (transforming growth factor beta receptor 3)
- AIP (AHR interacting HSP90 co-chaperone)
- MAFB (MAF bZIP transcription factor B)
- SUFU (SUFU negative regulator of hedgehog signaling)
- UGT1A1 (UDP glucuronosyltransferase family 1 member A1)
- TRPV4 (transient receptor potential cation channel subfamily V member 4)
- CDH23 (cadherin related 23)
- ANGPTL6 (angiopoietin like 6)
- COL25A1 (collagen type XXV alpha 1 chain)
- MYMK (myomaker, myoblast fusion factor)

Score below 0.1, mostly text-mined (3):
- AQP4 (aquaporin 4)
- ACSM3 (acyl-CoA synthetase medium chain family member 3)
- KIF21A (kinesin family member 21A)

Disease: Oculomotor Nerve Paralysis
UMLS: C0028866
